Organism: Rattus norvegicus
Source: miEAA, GO Annotations indirect mature

microRNAs (2):
- rno-let-7a-5p
- rno-miR-18a-5p

microRNA set: nucleoplasmic reticulum (GO:0044195)
